Organism: Homo sapiens
Source: miEAA, NPInter mature

microRNAs (80):
- hsa-miR-106a-3p
- hsa-miR-1182
- hsa-miR-1206
- hsa-miR-1225-3p
- hsa-miR-1257
- hsa-miR-1276
- hsa-miR-129-2-3p
- hsa-miR-1304-5p
- hsa-miR-130a-3p
- hsa-miR-144-3p
- hsa-miR-181c-3p
- hsa-miR-186-3p
- hsa-miR-193b-3p
- hsa-miR-19a-3p
- hsa-miR-19b-1-5p
- hsa-miR-202-3p
- hsa-miR-2052
- hsa-miR-2113
- hsa-miR-221-3p
- hsa-miR-222-3p
- hsa-miR-223-3p
- hsa-miR-2276-3p
- hsa-miR-23a-3p
- hsa-miR-23b-3p
- hsa-miR-23c
- hsa-miR-26a-1-3p
- hsa-miR-26a-2-3p
- hsa-miR-300
- hsa-miR-30b-3p
- hsa-miR-30c-1-3p
- hsa-miR-30d-3p
- hsa-miR-30e-3p
- hsa-miR-3147
- hsa-miR-3153
- hsa-miR-3170
- hsa-miR-331-3p
- hsa-miR-373-3p
- hsa-miR-375-3p
- hsa-miR-381-3p
- hsa-miR-382-3p
- hsa-miR-409-3p
- hsa-miR-424-3p
- hsa-miR-4260
- hsa-miR-4289
- hsa-miR-449b-3p
- hsa-miR-466
- hsa-miR-485-3p
- hsa-miR-489-3p
- hsa-miR-495-3p
- hsa-miR-499a-3p
- hsa-miR-513a-3p
- hsa-miR-514a-3p
- hsa-miR-514b-3p
- hsa-miR-518a-3p
- hsa-miR-519d-3p
- hsa-miR-527
- hsa-miR-548a-5p
- hsa-miR-548b-3p
- hsa-miR-548c-3p
- hsa-miR-548d-3p
- hsa-miR-548h-5p
- hsa-miR-548i
- hsa-miR-548j-5p
- hsa-miR-548k
- hsa-miR-548l
- hsa-miR-548m
- hsa-miR-548v
- hsa-miR-548w
- hsa-miR-556-3p
- hsa-miR-559
- hsa-miR-579-3p
- hsa-miR-589-3p
- hsa-miR-609
- hsa-miR-624-3p
- hsa-miR-656-3p
- hsa-miR-664a-3p
- hsa-miR-7-1-3p
- hsa-miR-7-2-3p
- hsa-miR-93-3p
- hsa-miR-98-5p

microRNA set: SEMA6D
